g-Secretase Mediated ErbB4 Signalling Pathway
Mus musculus, PathWhiz, Enrichment Map gene sets

Identifier: PW122231
Note: members projected from human orthologs

Genes (6):
Nrg2, Adam17, Erbb4, Erbb3, Prkca, Psen1
